Organism: Aspergillus nidulans FGSC A4
Source: Gene Ontology annotations
Aspect: biological process
Evidence codes: IBA biological aspect of ancestor

Genes annotated directly (1):
- ANIA_00162 (KilA-N domain-containing protein): involved in, IBA

GO term: mitotic telomere tethering at nuclear periphery
The process in which a telomere is maintained in a specific location at the nuclear periphery, as part of a mitotic cell cycle.
Identifier: GO:0044820
Parent terms: is a telomere tethering at nuclear periphery; part of mitotic telomere clustering and tethering at nuclear periphery
